Organism: Homo sapiens
Source: miEAA, NPInter mature

microRNAs (13):
hsa-miR-138-2-3p, hsa-miR-21-3p, hsa-miR-219a-5p, hsa-miR-224-5p, hsa-miR-28-3p, hsa-miR-3139, hsa-miR-4782-5p, hsa-miR-488-3p, hsa-miR-491-3p, hsa-miR-503-3p, hsa-miR-590-3p, hsa-miR-708-3p, hsa-miR-760

microRNA set: NONHSAG051582
